Organism: Mus musculus
Source: Gene Ontology annotations
Aspect: biological process
Evidence codes: IBA biological aspect of ancestor; IDA direct assay; IEA electronic annotation; IMP mutant phenotype; ISO sequence orthology

Genes annotated directly (6):
- Alpl (alkaline phosphatase, liver/bone/kidney): involved in, IDA PMID:41145834
- Chka: involved in, ISO
- Dmgdh (dimethylglycine dehydrogenase precursor): involved in, IEA
- Bche (butyrylcholinesterase): involved in, IBA; ISO; IEA
- Enpp6 (ectonucleotide pyrophosphatase/phosphodiesterase 6): acts upstream of or within, IDA PMID:15788404 | involved in, IMP PMID:26888014; IBA; IEA; ISO
- Ache (acetylcholinesterase): involved in, IBA; ISO

Further genes annotated to more specific terms (1):
Sardh

GO term: choline metabolic process
The chemical reactions and pathways involving choline (2-hydroxyethyltrimethylammonium), an amino alcohol that occurs widely in living organisms as a constituent of certain types of phospholipids and in the neurotransmitter acetylcholine.
Identifier: GO:0019695
Synonyms: choline metabolism
Parent terms: is a metabolic process
Child terms with annotated genes: choline catabolic process (2)
